Organism: Homo sapiens
Source: Probes & Drugs

Targets (4):
- NR1I2 (nuclear receptor subfamily 1 group I member 2): cellular pActivity 5.1
- RORA (RAR related orphan receptor A): cellular pActivity 5.53
- RORB (RAR related orphan receptor B): cellular pActivity 5.27
- RORC (RAR related orphan receptor C): agonist; biochemical pActivity 6.3; cellular pActivity 6.99

Compound: Cintirorgon
